Disease: Aneurysm
Species: Homo sapiens
Database: DisGeNET, all sources
UMLS: C0002940
Class: Pathologic Function

Score 0.3 or more (1):
- MMP1 (matrix metallopeptidase 1)

Score 0.1 to 0.3 (14):
- TIMP1 (TIMP metallopeptidase inhibitor 1)
- NOX4 (NADPH oxidase 4)
- COL3A1 (collagen type III alpha 1 chain)
- COL1A1 (collagen type I alpha 1 chain)
- COL5A1 (collagen type V alpha 1 chain)
- COL5A2 (collagen type V alpha 2 chain)
- FBN1 (fibrillin 1)
- SMAD3 (SMAD family member 3)
- MYH11 (myosin heavy chain 11)
- MYLK (myosin light chain kinase)
- NF1 (neurofibromin 1)
- TGFBR2 (transforming growth factor beta receptor 2)
- FARSB (phenylalanyl-tRNA synthetase subunit beta)
- SLC2A10 (solute carrier family 2 member 10)

Score below 0.1, mostly text-mined (7):
MMP9, CHI3L1, GZMB, IL6, CXCL8, PRF1, TNF
